TAF7L (Homo sapiens): relations recorded in curated interaction databases

TAF7L interacts with AK6 (IntAct) [PMID 28514442]; APP (BioGRID) [PMID 21832049]; ARK2N (IntAct/BioGRID) [PMID 28514442, 33961781]; LRRK2 (IntAct) [PMID 24947832]; NAA10 (IntAct/BioGRID) [PMID 32296183]; NEK4 (IntAct/BioGRID) [PMID 25798074]; PSME4 (IntAct/BioGRID) [PMID 28514442, 33961781]; SRPK2 (IntAct/BioGRID) [PMID 23602568]; TAF1 (IntAct/BioGRID) [PMID 12665565, 28514442, 31753913, 33961781]; TAF10 (IntAct/BioGRID) [PMID 28514442, 33961781]; TAF11 (IntAct/BioGRID) [PMID 28514442, 33961781]; TAF12 (IntAct/BioGRID) [PMID 28514442, 33961781]; TAF13 (IntAct/BioGRID) [PMID 17643375, 28514442, 33961781]; TAF2 (IntAct/BioGRID) [PMID 28514442, 33961781]; TAF3 (IntAct/BioGRID) [PMID 28514442, 33961781]; TAF4 (IntAct/BioGRID) [PMID 28514442, 33961781]; TAF4B (IntAct/BioGRID) [PMID 28514442, 33961781]; TAF5 (IntAct/BioGRID) [PMID 28514442, 33961781]; TAF6 (IntAct/BioGRID) [PMID 28514442, 33961781]; TAF8 (IntAct/BioGRID) [PMID 28514442, 33961781]; TAF9 (BioGRID) [PMID 28514442, 33961781]; TAF9B (IntAct/BioGRID) [PMID 28514442, 33961781]; TBP (BioGRID/HPRD) [PMID 12665565, 33961781]; TRIP6 (BioGRID) [PMID 33961781]; TUFM (IntAct/BioGRID) [PMID 30021884].
TAF7L interacts with UTP6 (IntAct/BioGRID) [PMID 28514442, 33961781].